Kinase: DYRK3 (dual specificity tyrosine phosphorylation regulated kinase 3)
Species: Homo sapiens
Database: KEA3, The Kinase Library library
Content: substrates predicted from peptide-array kinase motifs

Predicted substrates (675):
TPX2, ZNF318, RASL11A, MAGED2, PELP1, METTL14, FOXO1, LEMD2, MAP2K1, TNRC6A, NOTO, SYT17, DCLK1, ASH1L, HUWE1, PRDM2, SPEN, NSMCE4A, MORC2, ULK1, INCENP, IFNAR2, DSP, MIDEAS, TBKBP1,
PABIR1, DTX3L, EOMES, BAHCC1, ATN1, POLR2B, PDE3A, HIRIP3, BAHD1, YTHDC1, HDAC5, XIRP2, MAP3K2, MIER1, WDR4, RABGAP1L, ELL, TBX18, RNPS1, RBM12, TANC1, PNISR, RGS18, BEGAIN, ANKRD33B,
TOR4A, AUTS2, INPP5E, COL4A2, TPRN, HNRNPL, CLASRP, EPB41L2, TRA2B, TJAP1, GFPT2, ROBO1, ZNF219, PAK4, NAPRT, FKBP15, ZNF408, SIPA1L1, ZNF142, NFATC2, ORAI1, EZHIP, PITPNM1, TRIM2, DGKQ,
EIF2S1, KCNN2, PRDM1, BCAS3, IRAG1, ADD3, PROB1, MNX1, PER2, RUNX1, HR, CETN2, TULP3, EHBP1L1, PRM2, CEP170B, UNKL, KIF20A, WWC3, HDAC4, APBA1, BAZ2A, HDAC9, OIP5, MYPN,
FHOD3, RACGAP1, EXO1, PRICKLE3, SET, KMT2B, RIPK1, NUP93, PPIP5K2, UBE2O, ABLIM3, SH2B2, SBSPON, GIGYF1, PJA1, LSM14A, ARHGAP39, ETV6, PNN, SUDS3, S1PR3, ANKLE2, NCF2, USP11, ARAF,
VTN, BICD1, DLG2, SNIP1, ATXN2, MAST2, ENOX2, MSL3, USP20, TJP3, ZFAND5, SYNPO, SMARCC1, RPS6KA4, HAUS6, TFAP2B, CEP350, ARHGAP35, GPR174, PATL1, SHANK3, SLBP, HEXD, GRAMD1B, PHRF1,
CHKB, FAF1, KIF26A, CLIC6, SRSF3, ZNF2, SYNM, ADRB1, BAZ1A, ARL6IP6, HERC2, SARAF, MATR3, SACK1H, KANSL3, TRPC6, SOX5, UBR4, CD244, CDR2L, SMG7, FAM117B, PELI1, TBX21, SLC38A12,
GRK7, RNF168, AQP2, GNA12, PRRT3, KIF7, REXO1, PPP1R18, PTPRF, SH3KBP1, KLF3, LRRC1, MKI67, KIAA1549, FAM178B, PCDH17, AMOTL2, SRSF2, BRSK1, MAP3K11, NSD3, PRP4K, EZH2, SYNPO2L, ZNF497,
ARHGEF18, CRTC1, BTBD10, PRKD1, DEPDC5, UBR5, PPP1R1A, NBEA, SON, HERC1, NAB2, ARHGEF11, RBM17, ARHGAP23, GMIP, MTX1, ARHGEF37, DSC3, MTMR3, NAIP, HELZ, ICE2, SMARCC2, RASIP1, DPF3,
SEPTIN9, IRF2BP1, PLEKHA4, LIN37, RIPOR1, SLCO4A1, SCRIB, MAP7D2, GATAD2B, TOMM70, ITPKB, AKAP17A, FBXO46, KIF1B, SRRM1, PCDH1, PRR14, ARHGEF12, FAM53C, CCDC74B, IRF2BP2, AQP5, ATP13A1, KIF13B, CDCA2,
CDC27, LARP4B, BCL3, ATF7, EFNB2, DCP1B, CFTR, ZC3H3, MYLK2, ZSCAN29, MMP14, CLINT1, TTYH2, MED13, PAN3, CXCL16, INVS, EPS8L3, KMT2C, BAIAP2L2, KATNA1, DNM1, ZNF638, CAMSAP2, PHLPP1,
BICRA, TICRR, RBBP6, TAGAP, LEMD3, PRR36, PHLDB1, DDHD1, CHD8, NLGN2, PPM1J, TNKS, PCLO, ZBTB46, CHERP, SIK1, CCDC149, TGM2, NFATC3, KCTD2, DBN1, RBM12B, INO80C, MICALL2, ZFP91,
SHB, KIF19, SAC3D1, MLLT6, GFPT1, SNX11, CPAP, PLEKHG2, CBL, PTDSS2, PLEKHA6, CNOT12, VIRMA, MAP1A, PBRM1, SPN, NCAPH, SLC4A3, PALLD, TNRC18, RNASEH2A, TBX2, PRPF40B, PSMA2, TTC7A,
AHDC1, PPP2R3A, MPLKIP, LMOD2, SEMA6B, SCAF11, SYNPO2, TRIM3, INF2, ARHGAP45, VCY1B, CASS4, OBSCN, MICAL3, HNRNPU, PRPF38B, SHKBP1, EXPH5, AMT, FNDC3B, NFATC4, PPP1R35, PHETA1, TEP1, OSBPL5,
CLIP1, RPUSD1, CDC25B, THRAP3, ERMP1, BTBD7, ACIN1, PRRG4, CPEB4, RBM15, ARID1B, IRF2BPL, GATAD2A, FAT2, ZC3H12A, HPS3, MSANTD2, KDF1, CCDC61, PPIL6, SHANK1, PHF3, SETD1A, SMAD9, TJP1,
CDC23, MAP3K21, MAP2, AFF4, GON7, RGS3, MLLT1, NIBAN3, KIF1A, CROCC, SETD5, BDP1, SIPA1, CASKIN1, LCP2, NET1, CREBZF, PPP1R13L, WDR62, MAP3K1, LLGL2, ANKRD17, MINDY4, HEYL, MAP7,
PPP1R1C, SLX9, CAMSAP3, AMPH, ATXN7L2, CASP9, MYBPC2, AXIN1, SNPH, PPP1R1B, HNRNPUL2, PCNX3, TMEM259, SCAP, RIN2, YJU2B, INO80E, SPEG, CCAR2, RLF, RALY, CIRSR, PRRC2B, CWC22, MAP3K3,
PPP1R10, SACK1E, VCY, PAGR1, KIAA1217, TRA2A, GCC1, ZFP36, ZRANB1, TAL1, GIGYF2, LBR, CBARP, MTCL1, TFAP2E, SPATA13, ARX, PKD1, PHLDB2, REM2, ZNF212, TNFRSF1A, BCL7C, CDC42EP1, DGKZ,
RHBDF2, PPP1R12B, OCIAD1, ICE1, YRDC, ENOX1, CAMSAP1, IRAK3, CCDC9, COL17A1, NCOA5, EIF4ENIF1, POLM, OTUD5, PDE3B, SHROOM2, CDK17, MSX1, ZNF777, SRSF9, MLXIPL, COL14A1, TBC1D9, CDKN1B, SGIP1,
RASGRP2, KIF1C, RIMS2, SCARF2, LILRB3, RASAL3, FZD3, COASY, LRFN1, PRRT4, EPC1, NHSL3, VPS35, DCP1A, CDK12, GPR15, PER1, RILPL2, DLG4, USB1, ASCC2, TGIF1, MSX2, TASOR2, KBTBD11,
DUSP28, PKN3, UNC13B, ZBED4, HIVEP2, SOBP, FANCE, GLI2, BRF2, MVD, GFI1, ZRSR2, USP36, DROSHA, KCTD15, TAF9, CENPI, SRRM2, CDK13, FASN, CCDC85A, CDKL5, TXNRD3, TRIP10, CENPA,
APC, BRSK2, PYGB, ASCL2, SHANK2, SRSF10, SIPA1L3, RBM10, ZZZ3, SATB2, KDM4B, RIMBP2, TFAP2A, RPAP1, GSS, SIRT6, FAT4, SOX9, GTF2I, REV3L, BPTF, WEE1, DNTTIP1, TWIST1, RBM8A,
TSC22D4, SYTL1, XIAP, MAST4, CAVIN1, SHROOM3, NHS, PCNT, GAS2L1, ASAP3, SUN2, NOCT, CRACD, TTN, CCDC6, EMD, PIANP, SPATA18, ATOSB, GRM5, CADPS, SPTBN1, GLCCI1, EPB41L4A, GNAS,
FLCN, NFATC1, CYS1, KDM1A, RARA, IL2RA, CEP41, RSPH3, ZNF574, BAG3, KDM3B, UBA6, SCX, EI24, MED12L, SCAF1, CCDC74A, HIC1, SND1, TANC2, ROCK2, NSD2, LTF, UBAC1, CARHSP1,
EIF4EBP2, KHNYN, NADK, MAP7D1, BAP1, LHX2, DESI1, FAAP100, KLF11, KMT2A, RARG, SACK1B, SRSF1, TFAP2C, ILDR1, CEP135, NKD1, RLIM, USP30, HNRNPUL1, DGAT1, BOP1, NFRKB, MCM4, CRYBG3,
PCYT1A, ITPRIPL2, MAP1S, ZBTB42, NHSL1, KANK3, BICD2, SRRT, ZFHX3, ARHGAP9, MICALL1, TMEM201, CCNO, KANSL2, KCNK2, ARHGEF5, BOD1L1, ZC3H13, TJP2, DLG5, AP4E1, NIPBL, ATF7-NPFF, FBRSL1, NOLC1,
PDS5B, ZMYM3, MAST3, TLK1, BRPF3, RBM39, DCLK2, LSM11, RUNX2, ANK1, HSF1, SEC24B, TRIM36, MAST1, ANKRD34A, TTC9, MAP4K5, DOCK6, TRPS1, PLEKHA5, IFIH1, PCM1, DISP2, DBF4, RUNX3
